Organism: Caenorhabditis elegans
Source: WormEnrichr library GO Biological Process AutoRIF
Set type: genes linked to the term through PubMed papers that mention both

Genes (21):
acs-20 acs-22 age-1 alfa-1 algn-8 asm-1 asm-2 asm-3 ccz-1 cgt-1 cgt-2 cgt-3 cka-2 cpl-1 daf-16 daf-18 daf-2 hyl-1 hyl-2 ptl-1 rrf-1

Gene list: sphingomyelin biosynthetic process (GO:0006686)
